Organism: Homo sapiens
Source: Gene Ontology annotations
Aspect: biological process
Evidence codes: IDA direct assay

Genes annotated directly (1):
- OGG1 (8-oxoguanine DNA glycosylase): acts upstream of or within, IDA PMID:19506022

GO term: negative regulation of double-strand break repair via single-strand annealing
Any process that stops, prevents or reduces the frequency, rate or extent of double-strand break repair via single-strand annealing.
Identifier: GO:1901291
Synonyms: down regulation of double-strand break repair via single-strand annealing; down-regulation of double-strand break repair via single-strand annealing; downregulation of double-strand break repair via single-strand annealing
Parent terms: is a negative regulation of double-strand break repair
Regulates: negatively regulates double-strand break repair via single-strand annealing
